Compounds and their targets, Probes & Drugs
Organism: Homo sapiens

WAY-303233: RORC (biochemical pActivity 5.03)
PD231707: RORC (biochemical pActivity 5.03); AMPC (biochemical pActivity 4.25)
PD087260: RORC (biochemical pActivity 5.03); FFP (biochemical pActivity 4.95); FTL (biochemical pActivity 4.85)
WAY-638778: RORC (biochemical pActivity 5.03); KMT2A (biochemical pActivity 4.5); MEN1 (biochemical pActivity 4.5)
ETHOXAZENE: RORC (biochemical pActivity 5.03); KMT2A (biochemical pActivity 4.6); MEN1 (biochemical pActivity 4.6)
ML098 Analog: RORC (biochemical pActivity 5.05)
ML232 Analog: RORC (biochemical pActivity 5.05)
WAY-345727: RORC (biochemical pActivity 5.05); ALDH1A1 (biochemical pActivity 4.65)
WAY-311821: RORC (biochemical pActivity 5.05); AMPC (biochemical pActivity 4.35)
WAY-299719: RORC (biochemical pActivity 5.05); IMPA1 (biochemical pActivity 6.05)
ML045: RORC (biochemical pActivity 5.05); NR2F2 (cellular pActivity 5.26); HTT (cellular pActivity 6.15)
PD233817: RORC (biochemical pActivity 5.05); POLB (biochemical pActivity 6.8)
DRF 2519: RORC (biochemical pActivity 5.05); PPARA (agonist; biochemical pActivity 5.0)
WAY-243545: RORC (biochemical pActivity 5.08)
CYANO-QUINOCARMYCIN: RORC (biochemical pActivity 5.08); HTT (biochemical pActivity 5.95); FBA (biochemical pActivity 5.9)
PD062353: RORC (biochemical pActivity 5.1)
PD232477: RORC (biochemical pActivity 5.1)
WAY-349511: RORC (biochemical pActivity 5.1); ALDH1A1 (biochemical pActivity 4.5)
PD217943: RORC (biochemical pActivity 5.1); MAPT (biochemical pActivity 4.65); FTL (biochemical pActivity 4.45)
ML237 Analog: RORC (biochemical pActivity 5.12); AMPC (biochemical pActivity 4.35)
AC1M0PJ2: RORC (biochemical pActivity 5.12); LMNA (biochemical pActivity 6.8); DNAB (biochemical pActivity 7.31)
PD230312: RORC (biochemical pActivity 5.15)
DINITRO CRESOL: RORC (biochemical pActivity 5.15); ALDH1A1 (biochemical pActivity 4.95); GPR35 (cellular pActivity 4.62)
MIRIPIRIUM: RORC (biochemical pActivity 5.15); FFP (biochemical pActivity 4.25); HTT (biochemical pActivity 4.65)
PD232593: RORC (biochemical pActivity 5.15); HPGD (biochemical pActivity 5.4); FFP (biochemical pActivity 4.7)
OCTAVERINE: RORC (biochemical pActivity 5.15); KMT2A (biochemical pActivity 5.4); MEN1 (biochemical pActivity 5.4)
calcifediol: RORC (biochemical pActivity 5.15); SREBF1 (cellular pActivity 5.93); VDR (agonist; cellular pActivity 6.22; drug target)
cordycepin: RORC (biochemical pActivity 5.18)
PD228884: RORC (biochemical pActivity 5.18); ALDH1A1 (biochemical pActivity 4.42)
PD232699: RORC (biochemical pActivity 5.18); KMT2A (biochemical pActivity 4.4); RAB9A (biochemical pActivity 6.95)
WAY-297700: RORC (biochemical pActivity 5.18); KMT2A (biochemical pActivity 4.45); MEN1 (biochemical pActivity 4.45)
XYLITOL: RORC (biochemical pActivity 5.2)
WAY-628183: RORC (biochemical pActivity 5.2)
WAY-312271: RORC (biochemical pActivity 5.2)
PD231330: RORC (biochemical pActivity 5.2)
PD229541: RORC (biochemical pActivity 5.2); IMPA1 (biochemical pActivity 7.9); HSF1 (cellular pActivity 4.58)
GERANYLGERANIOL: RORC (biochemical pActivity 5.2); MAPT (biochemical pActivity 4.8)
NSC63984: RORC (biochemical pActivity 5.22); ALOX15 (biochemical pActivity 4.6)
PD226963: RORC (biochemical pActivity 5.22); FFP (biochemical pActivity 4.4); PYK (biochemical pActivity 4.55)
PD218806: RORC (biochemical pActivity 5.23)
